Organism: Canis lupus familiaris
Source: Gene Ontology annotations
Aspect: biological process
Evidence codes: IBA biological aspect of ancestor; IEA electronic annotation; ISS sequence or structural similarity

Genes annotated directly (2):
- CLN3: involved in, IEA; ISS
- TPP1 (tripeptidyl peptidase 1): involved in, IBA

Genes annotated directly: involved in, IEA (7):
- VPS13A (vacuolar protein sorting 13 homolog A)
- GBA1 (glucosylceramidase beta 1)
- VMA12 (vacuolar ATPase assembly factor VMA12)
- PLBD1 (phospholipase B domain containing 1)
- SMURF2 (SMAD specific E3 ubiquitin protein ligase 2)
- CTSH (cathepsin H)
- SORL1 (sortilin related receptor 1)

GO term: lysosomal protein catabolic process
Any cellular protein catabolic process that takes place in a lysosome.
Identifier: GO:1905146
Synonyms: cellular protein breakdown in lysosome; cellular protein catabolic process in lysosome; cellular protein catabolism in lysosome; cellular protein degradation in lysosome; lysosomal protein catabolism; lysosomal protein degradation
Parent terms: is a protein catabolic process in the vacuole
